Dacryocystocele
Homo sapiens, Human Phenotype Ontology gene annotations

A nasolacrimal duct obstruction presenting as a grey-blue cystic swelling just below the medial canthus. Believed to be a result of concomitant upper obstruction of the Rosenmuller valve and lower obstruction of the Hasner valve.

Identifier: HP:0030752
Synonyms: Timo cyst
Parent terms: is a Nasolacrimal duct obstruction

Genes with this phenotype in their diseases (3):
- IGSF3 (immunoglobulin superfamily member 3): familial congenital nasolacrimal duct obstruction (OMIM:149700)
- SMC5 (structural maintenance of chromosomes 5): Atelis syndrome 2 (OMIM:620185, 1/4)
- SMCHD1 (structural maintenance of chromosomes flexible hinge domain containing 1): Hyposmia-nasal and ocular hypoplasia-hypogonadotropic hypogonadism syndrome (ORPHA:2250, occasional)
